Organism: Saccharomyces cerevisiae S288C
Source: Saccharomyces Genome Database phenotype annotations

Genes whose perturbation gives this phenotype (2):
- ULP2 (SUMO protease ULP2): null, classical genetics, slight reversal in the disappearance of SUMO conjugates observed in wt cells treated with 1,10-phena PMID:38182817
- ULP1 (SUMO protease ULP1): conditional, classical genetics, elevated temperature (37°C), completely reverses the disappearance of SUMO conjugates observed in heat shocked wt cells treated w PMID:38182817; conditional, classical genetics, permissive temperature, completely reverses the disappearance of SUMO conjugates observed in wt cells treated with 1,10-phen PMID:38182817; repressible, classical genetics, auxin-inducible degron version of ULP1 reverses the disappearance of SUMO conjugates observed in wt  PMID:38182817

Phenotype: protein/peptide modification: increased (1,10-phenanthroline)
Parent terms: is a protein/peptide modification: increased
